Organism: Homo sapiens
Source: Enrichr library Enrichr Submissions TF-Gene Coocurrence
Set type: genes that most often occur with a transcription factor in gene lists submitted by users
Resource: http://amp.pharm.mssm.edu/Enrichr

Genes (299):
AASS, ABCA1, ABCC4, ABCG1, ACACB, ACOT1, ADGRG1, ADH7, AHNAK, ALDH1L1, ALPL, AMOTL2, ANGPTL4, ANK1, APOE, ARHGEF16, ASPG, ASS1, ATF3, ATP1B1, AURKB, AXIN2, B3GNT2, BCL3, BDNF,
BHLHE40, BLNK, BMF, BMP7, BTG2, C1QTNF1, CACNA1A, CADPS2, CAMK1D, CAMK2B, CBR3, CCN1, CCN2, CCND1, CD9, CDC42EP4, CDH1, CDH3, CDKN1A, CELSR1, CHAC1, CHD6, CHEK2, CHKA, CHN2,
CLDN4, CLMN, COBL, COL18A1, COL1A1, COL27A1, COLEC11, CPNE1, CPT1A, CTDSP2, CXCL10, CXCL12, CYP26A1, DDAH1, DDC, DDIT4, DDR2, DENND2B, DHRS3, DHX8, DLC1, DPYS, DPYSL2, DUSP1, DUSP14,
DUSP29, DUSP4, DUSP6, EGFR, EGLN3, EGR1, ELOVL6, EMP1, ENOX1, ENPP2, EPAS1, EPHA2, EPHB2, EPHX1, EPHX2, ESRRB, ETV1, ETV4, ETV5, FADS1, FANCA, FBF1, FBXO15, FGF1, FGFR1,
FGFR2, FKBP5, FLNB, FMO4, FOS, FOSL2, FST, FZD7, GADD45A, GADD45B, GADD45G, GBX2, GCNT2, GDF15, GFPT2, GLDC, GLI2, GRB10, GRB7, GRIK3, GSE1, GSTA3, HECA, HEG1, HES1,
HHAT, HLF, HOOK1, HOOK2, HSD17B2, HSPB1, HTRA1, HYAL1, ID2, ID3, IER3, IFITM1, IGF1, IGFBP2, IGFBP5, INHBB, ITM2C, ITPKA, JAG1, JAM2, JARID2, KANK3, KCNK5, KHSRP, KIT,
KLF10, KLF2, KLF4, KLF9, KLHDC7A, LAMA5, LAPTM5, LGALS12, LGALS3, LGALSL, LIFR, LOXL2, LPAR1, LPL, LRIG1, LRRC34, LTBP4, LY6E, MAP2K6, MELTF, MGLL, MME, MOV10, MREG, MRTFA,
MTSS1, MYCL, MYCN, MYOF, NANOG, NAPSA, NAV2, NCOA3, NDRG1, NEAT1, NEDD4L, NFIB, NGFR, NID1, NID2, NOCT, NOTCH1, NOTUM, NPPC, NPTX2, NR1D1, NR5A2, NRP2, NT5E, NUAK2,
OSGIN1, PAEP, PCDHB16, PDE9A, PDGFA, PDGFC, PDK4, PDPK1, PDZRN3, PER1, PHLDA1, PIGU, PIK3CD, PIM1, PIPOX, PITRM1, PKN1, PLAC8, PLEKHG1, PLPP3, PNPLA3, POLR2D, PPARGC1B, PRDM1, PRG2,
PRKCSH, PRNP, PRSS8, PTP4A3, PXDN, RAP1GAP, RARA, RARG, RASGRP2, RBM47, RBP1, RBPMS, RFX4, RGS16, S100G, SDC4, SERPINB8, SGK1, SGK3, SH3PXD2A, SLC1A4, SLC27A2, SLC29A1, SLC37A1, SLC47A1,
SLC7A7, SMAD6, SMAD7, SOAT2, SOCS2, SOCS3, SOX2, SPP1, SPRY4, ST3GAL1, ST6GALNAC2, SULF2, SYNPO, TBX3, TCEA3, TCL1A, TEAD1, TEX14, TFAP2C, TGIF1, TGM1, TGM2, THRSP, TIMP3, TINAGL1,
TK1, TLE3, TNFRSF19, TNS1, TNS3, TRH, TRIB1, TRIB3, TRIM2, TSKU, TXNIP, UBC, ULK1, UNC5B, UPP1, USP2, VEGFA, VSIG2, WFDC2, YPEL2, ZBTB16, ZFP36, ZFP36L1, ZMYND8

Gene set: CPSF4L
